GO term: self proteolysis
Species: Mus musculus
Database: Gene Ontology annotations
Description: The hydrolysis of proteins into smaller polypeptides and/or amino acids by cleavage of their own peptide bonds.
Identifier: GO:0097264
Synonyms: self-proteolysis
Parent terms: is a proteolysis
Child terms with annotated genes: sodium-dependent self proteolysis (1); calcium-dependent self proteolysis (2)
Aspect: biological process
Evidence codes: IDA direct assay; IEA electronic annotation; IMP mutant phenotype; ISO sequence orthology; ISS sequence or structural similarity

Genes annotated directly (10):
- Adgrv1 (adhesion G protein-coupled receptor V1): involved in, IDA PMID:24962568
- Capn1 (calpain 1): involved in, ISS; IEA; ISO
- Capn3 (calpain 3): involved in, ISS; ISO; IEA
- Capn7 (calpain 7): involved in, IEA; ISO
- Casp12 (caspase 12): involved in, IDA PMID:12097332
- Casp8 (caspase 8): involved in, IMP PMID:31511692
- Nlrp1a (NLR family, pyrin domain containing 1A): involved in, ISO
- Nlrp1b (NLR family, pyrin domain containing 1B): involved in, ISO
- Tmprss11c (transmembrane protease, serine 11c): involved in, IDA PMID:18215125
- Tmprss6 (transmembrane serine protease 6): involved in, ISS; ISO

Further genes annotated to more specific terms (1):
- Capn8 (calpain 8)
